THAPSIGARGIN
Homo sapiens, Probes & Drugs

Targets (6):
- MAPT (microtubule associated protein tau): biochemical pActivity 4.45
- ATP2A1 (ATPase sarcoplasmic/endoplasmic reticulum Ca2+ transporting 1): biochemical pActivity 10.0
- HPGD (15-hydroxyprostaglandin dehydrogenase): biochemical pActivity 4.45
- RORC (RAR related orphan receptor C): biochemical pActivity 4.6
- MTOR (mechanistic target of rapamycin kinase): cellular pActivity 7.83
- FTL (ferritin light chain): biochemical pActivity 5.45
